# septin cytoskeleton organization

Organism: Bos taurus
Source: Gene Ontology annotations
Aspect: biological process
Evidence codes: IEA electronic annotation

A process that is carried out at the cellular level which results in the assembly, arrangement of constituent parts, or disassembly of cytoskeletal structures comprising septin complexes and their associated proteins.

Genes annotated directly (1):
- LRCH3 (leucine rich repeats and calponin homology domain containing 3): involved in, IEA

Further genes annotated to more specific terms (2):
RTKN, SEPTIN12

Identifier: GO:0032185
Synonyms: septin cytoskeleton organisation
Parent terms: is a cytoskeleton organization
Child terms with annotated genes: septin ring organization (2)
